regulation of hemocyte proliferation
Drosophila melanogaster, Gene Ontology annotations

Any process that modulates the frequency, rate or extent of hemocyte proliferation. Hemocytes are blood cells associated with a hemocoel (the cavity containing most of the major organs of the arthropod body) which are involved in defense and clotting of hemolymph, but not involved in transport of oxygen. An example of this is found in Drosophila melanogaster.

Identifier: GO:0035206
Synonyms: regulation of arthropod blood cell proliferation
Parent terms: is a regulation of immune system process; is a regulation of cell population proliferation; is a regulation of developmental process; is a regulation of multicellular organismal process
Regulates: regulates hemocyte proliferation
Child terms with annotated genes: negative regulation of hemocyte proliferation (7); positive regulation of hemocyte proliferation (7)
Aspect: biological process
Evidence codes: IDA direct assay; IEA electronic annotation; IMP mutant phenotype

Genes annotated directly (27):
- Akt (Akt kinase): acts upstream of positive effect, IMP PMID:20688956
- DCTN3-p24 (Dynactin 3, p24 subunit): involved in, IMP PMID:20688956
- cpo (couch potato): involved in, IMP PMID:20688956
- Bro (Brother): involved in, IMP PMID:20688956; IEA
- Pten (Phosphatase and tensin homolog): involved in, IMP PMID:20688956
- dl (dorsal): involved in, IDA PMID:17060622; IEA
- hop (hopscotch): involved in, IMP PMID:20688956
- Cat (Catalase): involved in, IMP PMID:20688956
- E2f1 (E2F transcription factor 1): involved in, IMP PMID:20688956
- Kr (Kruppel): involved in, IMP PMID:20688956
- sls (sallimus): involved in, IMP PMID:20688956
- CG5033 (uncharacterized protein): involved in, IMP PMID:20688956
- Wnt4 (Wnt oncogene analog 4): involved in, IMP PMID:20688956
- Dif (Dorsal-related immunity factor): involved in, IDA PMID:17060622; IEA
- RyR (Ryanodine receptor): involved in, IMP PMID:20688956
- fz (frizzled): involved in, IMP PMID:20688956
- Sod2 (Superoxide dismutase 2 (Mn)): involved in, IMP PMID:20688956
- foxo (forkhead box, sub-group O): acts upstream of negative effect, IMP PMID:20688956
- fz2 (frizzled 2): involved in, IMP PMID:20688956
- Sin3A (Sin3A): involved in, IMP PMID:20688956
- Bgb (Big brother): involved in, IMP PMID:20688956; IEA
- Pkc53E (Protein C kinase 53E): involved in, IMP PMID:20688956
- Nurf-38 (Nucleosome remodeling factor - 38kD): involved in, IMP PMID:20688956
- EcR (Ecdysone receptor): involved in, IMP PMID:20688956
- msl-3 (male-specific lethal 3): involved in, IMP PMID:20688956
- dsf (dissatisfaction): involved in, IMP PMID:20688956
- Atu (Another transcription unit): involved in, IMP PMID:20688956

Further genes annotated to more specific terms (13):
- CG1572 (uncharacterized protein)
- dom (domino)
- CG13559 (uncharacterized protein)
- Tl (Toll)
- CG10764 (uncharacterized protein)
- Galphaf (G protein alpha subunit f)
- CG4793 (uncharacterized protein)
- pxb (pxb)
- lwr (lesswright)
- CSN5 (COP9 signalosome subunit 5)
- Ras85D (Ras oncogene at 85D)
- heix (heixuedian)
- mfas (midline fasciclin)
